Organism: Oryza sativa
Source: Plant Cell Marker DataBase
Tissue: bud

Markers, experimental evidence (8):
- LOC107275471 (WUSCHEL-related homeobox 1-like): PMID 31048024
- LOC4324913 (TPR repeat-containing protein ZIP4): PMID 33169459
- LOC4325092 (amino acid permease 8): PMID 30890663
- LOC4336852 (protein NRT1/ PTR FAMILY 8.3): PMID 31128693
- LOC_Os03g49880: PMID 12581309
- LOC_Os06g40780: PMID 12687001
- Os06g0610300: PMID 33450933
- Os08g0155800: PMID 31092192

Cell type: axillary bud, bud
Plant Ontology: PO:0004709
